Organism: Schizosaccharomyces pombe
Source: PomBase single-locus phenotype annotations

Genes whose perturbation gives this phenotype (6):
- bbl1 (phosphatidate cytidylyltransferase): bbl1-9 (amino_acid_mutation, Not assayed or wild type, microscopy) PMID:25318672
- gcs1 (glutamate-cysteine ligase Gcs1): gcs1delta (deletion, microscopy) PMID:41259369
- gsa1 (glutathione synthetase large and small subunit Gsa1): gsa1delta (deletion, microscopy) PMID:41259369
- rtn1 (reticulon Rtn1): rtn1delta (deletion, microscopy) PMID:20434336
- tts1 (tetra-spanning protein 1): tts1delta (deletion, microscopy) PMID:20434336
- yop1 (ER membrane protein DP1/Yop1): yop1delta (deletion, microscopy) PMID:20434336

Further genes annotated to more specific terms (10):
- apm1 (AP-1 complex subunit mu)
- cdc25 (protein tyrosine phosphatase Cdc25)
- cfr1 (CHS5-like protein Cfr1)
- hmg1 (3-hydroxy-3-methylglutaryl-CoA reductase Hmg1)
- pmm1 (phosphomannomutase Pmm1)
- sar1 (Arf family GTPase SAR1)
- sec31 (COPII-coated vesicle-associated protein Sec31)
- spo14 (GDP/GTP exchange factor Spo14)
- spo20 (phosphatidylinositol/phosphatidylcholine transfer protein Spo20)
- vps4 (AAA family ATPase Vps4)

Phenotype: abnormal endoplasmic reticulum morphology
A physical cellular phenotype observed in the vegetative growth phase of the life cycle in which the size, shape, or structure of the endoplasmic reticulum is abnormal.
Identifier: FYPO:0000354
Synonyms: abnormal endoplasmic reticulum morphology during vegetative growth; abnormal ER morphology
Parent terms: is a abnormal endomembrane system morphology
Child terms with annotated genes: excess endoplasmic reticulum membrane present (6); excess Golgi cisternae present (3); abnormal tubular endoplasmic reticulum morphology (1); cortical endoplasmic reticulum detached from plasma membrane (1); dilated endoplasmic reticulum lumen (4)
